DG(20:2n6/0:0/22:5n3)
Homo sapiens, Harmonizome dataset HMDB Metabolites of Enzymes

Link: http://www.hmdb.ca/metabolites/HMDB56319
Set type: metabolite
Association: protein-metabolite associations by manual literature curation
Measurement: association by literature curation

Genes (108):
MOGAT1, ROCK2, DGKG, TNS2, PRKCH, DGKB, RASSF1, DAGLB, LIPF, PLCH2, DAGLA, PCYT1A, ROCK1, MOGAT3, PITPNM1, AGK, PLCG1, PRKCE, PRKCQ, PLCB4, PNPLA3, CDC42BPB, PLCB1, PRKCD, LIPC,
LPL, DGKA, DGKD, UNC13C, PNLIPRP2, ARHGAP45, AWAT2, VAV2, PLCE1, PLPP2, VAV3, STAC3, PNPLA4, RASGRP4, BRAF, PLCH1, PRKCB, MYO9B, PRKCI, PGS1, LIPE, DGKK, PNLIPRP3, CEL, SLC27A1,
PLCB3, PRKD3, PRKD2, CDS2, CDC42BPA, DGAT1, DEF8, PLPP3, PRKCZ, PRKD1, PRKCA, PLCZ1, RAPGEF2, PLCD3, GAL3ST1, PNLIPRP1, RAF1, DGAT2, UNC13B, CHPT1, PLCG2, PLCB2, KSR1, PLCD4, TRPC6,
PNPLA2, PLCD1, AKAP13, TRPC3, PLEKHM1, DGAT2L6, TRPC7, GMIP, CDS1, UNC13A, RASGRP1, PRKCG, DGKQ, DGKH, RASGRP2, PLEKHM3, ARHGEF2, SGMS1, KSR2, SGMS2, PLPP1, CDC42BPG, DGKE, CIT, DGKI,
CDIPT, ARAF, PNLIP, LIPG, AWAT1, MOGAT2, ARHGEF28, ARHGAP29
